Phenotype: decreased midbrain size
Species: Mus musculus
Database: Mouse Genome Informatics, Mammalian Phenotype annotations of single-gene genotypes
Description: size reduction or truncation of the brain region derived from the middle of the three cerebral vesicles of the embryo; this region controls sensory and motor functions in the adult, including eye movement and coordination of auditory and visual reflexes
Identifier: MP:0012089
Synonyms: decreased mesencephalon size; reduced mesencephalon size; reduced midbrain size; small mesencephalon; small midbrain; truncated mesencephalon
Parent terms: is a decreased brain size; is a abnormal midbrain size
Child terms with annotated genes: midbrain hypoplasia (5)

Genes whose perturbation gives this phenotype (19):
- Cit (citron): Cit<tm1Fdc>/Cit<tm1Fdc> PMID:11086988
- Cripto (cripto, EGF-CFC family member): Cripto<tm1Mms>/Cripto<tm2Mms> PMID:16291788; Cripto<tm2Mms>/Cripto<tm2.1Mms> PMID:16291788
- Csnk2a1 (casein kinase 2, alpha 1 polypeptide): Csnk2a1<tm1Dcs>/Csnk2a1<tm1Dcs> PMID:17954558
- Dkk1 (dickkopf WNT signaling pathway inhibitor 1): Dkk1<tm1Lmgd>/Dkk1<tm1Lmgd> PMID:11702953
- Dync2i1 (dynein 2 intermediate chain 1): Dync2i1<Tn(pb-Act-RFP)1.1Zhu>/Dync2i1<Tn(pb-Act-RFP)1.1Zhu> PMID:37228654
- Dync2i2 (dynein 2 intermediate chain 2): Dync2i2<Tn(pb-Act-RFP)1.1Zhu>/Dync2i2<Tn(pb-Act-RFP)1.1Zhu> PMID:37228654
- Dyrk1a (dual-specificity tyrosine phosphorylation regulated kinase 1a): Dyrk1a<tm1Mla>/Dyrk1a<+> PMID:12192061
- En1 (engrailed 1): En1<tm5(en)Alj>/En1<tm5(en)Alj> PMID:9778510; En1<tm2Alj>/En1<tm2Alj> PMID:17537797; En1<tm1Gld>/En1<tm1Gld> PMID:10477289
- Hgs (HGF-regulated tyrosine kinase substrate): Hgs<tn>/Hgs<tn> PMID:6024256
- Hsd17b7 (hydroxysteroid (17-beta) dehydrogenase 7): Hsd17b7<tm1Gibo>/Hsd17b7<tm1Gibo> PMID:18669642
- Lmnb1 (lamin B1): Lmnb1<tm2Sgy>/Lmnb1<tm2Sgy> PMID:23650370
- Otx1 (orthodenticle homeobox 1): Otx1<tm3(OTX2)Asim>/Otx1<tm3(OTX2)Asim> PMID:10068635
- Otx2 (orthodenticle homeobox 2): Otx2<tm2Asim>/Otx2<tm2Asim> PMID:11532921
- Rax (retina and anterior neural fold homeobox): Rax<tm1Mjam>/Rax<tm1Mjam> PMID:9177348
- Shh (sonic hedgehog signaling molecule): Shh<tm1Chg>/Shh<tm1Chg> PMID:8837770
- Smg9 (SMG9 nonsense mediated mRNA decay factor): Smg9<em1(IMPC)J>/Smg9<em1(IMPC)J> PMID:27018474
- Ssbp3 (single-stranded DNA binding protein 3): Ssbp3<Gt(XB276)Byg>/Ssbp3<Gt(XB276)Byg> PMID:16864769
- Tubb2b (tubulin, beta 2B class IIB): Tubb2b<brdp>/Tubb2b<brdp> PMID:23727838
- Usp14 (ubiquitin specific peptidase 14): Usp14<ax-J>/Usp14<ax-J> PMID:5855800

Further genes annotated to more specific terms (3):
Ccnf, Erf, Pign
